werdnig-hoffmann disease
Homo sapiens, Harmonizome dataset DISEASES Text-mining Gene-Disease Association Evidence Scores

OMIM mapping confirmed by DO. [SN]. (Human Disease Ontology, DOID_13137)

Set type: disease
Association: gene-disease associations from automated text-mining of biomedical literature
Measurement: association by text-mining

Genes (21):
NAIP, SMN2, SMN1, VRK1, MAP1B, ZPR1, PEX1, GTF2H4, FKTN, SCO2, IGHMBP2, HTN3, GBE1, SYP, ACTA1, SLC1A3, OGT, SLC1A2, PKLR, GRP, PKM
